# Enterocyte Of Epithelium Colon CL:0002071

Organism: Mus musculus
Source: Enrichr library Tabula Muris
Set type: marker genes of a cell type
Resource: https://tabula-muris.ds.czbiohub.org/

Genes (74):
- Lama3 (laminin, alpha 3)
- Dpep1 (dipeptidase 1)
- Espn (espin)
- Mall (mal, T cell differentiation protein-like)
- Pmp22 (peripheral myelin protein 22)
- Rhof (ras homolog family member F (in filopodia))
- Slc30a10 (solute carrier family 30, member 10)
- Fa2h (fatty acid 2-hydroxylase)
- Guca2a (guanylate cyclase activator 2a (guanylin))
- Myh14 (myosin, heavy polypeptide 14)
- Abca12 (ATP-binding cassette, sub-family A member 12)
- Ttc22 (tetratricopeptide repeat domain 22)
- Krt20 (keratin 20)
- Ppfia3 (protein tyrosine phosphatase, receptor type, f polypeptide (PTPRF), interacting protein (liprin), alpha 3)
- Lipa (lipase A, lysosomal acid type)
- Tmem140 (transmembrane protein 140)
- Lhfpl2 (lipoma HMGIC fusion partner-like 2)
- Stk10 (serine/threonine kinase 10)
- Slc40a1 (solute carrier family 40 (iron-regulated transporter), member 1)
- Slc13a2 (solute carrier family 13 (sodium-dependent dicarboxylate transporter), member 2)
- Lgals3 (lectin, galactose binding, soluble 3)
- Slc26a3 (solute carrier family 26, member 3)
- Unc5b (unc-5 netrin receptor B)
- Tmigd1 (transmembrane and immunoglobulin domain containing 1)
- Aqp8 (aquaporin 8)
- Mgll (monoglyceride lipase)
- Abcg2 (ATP binding cassette subfamily G member 2 (Junior blood group))
- Pdlim2 (PDZ and LIM domain 2)
- Sprr2b (small proline-rich protein 2B)
- Cyp4b1 (cytochrome P450, family 4, subfamily b, polypeptide 1)
- Sult1b1 (sulfotransferase family 1B, member 1)
- Ctss (cathepsin S)
- Endod1 (endonuclease domain containing 1)
- Apobec1 (apolipoprotein B mRNA editing enzyme, catalytic polypeptide 1)
- Rbp2 (retinol binding protein 2, cellular)
- Nudt4 (nudix hydrolase 4)
- Hkdc1 (hexokinase domain containing 1)
- Coro2a (coronin, actin binding protein 2A)
- Phlpp2 (PH domain and leucine rich repeat protein phosphatase 2)
- Mal (myelin and lymphocyte protein, T cell differentiation protein)
- Acox1 (acyl-Coenzyme A oxidase 1, palmitoyl)
- Mep1b (meprin 1 beta)
- Slco2a1 (solute carrier organic anion transporter family, member 2a1)
- Lamb3 (laminin, beta 3)
- Selenbp1 (selenium binding protein 1)
- Cdhr5 (cadherin-related family member 5)
- Fmo5 (flavin containing monooxygenase 5)
- Prap1 (proline-rich acidic protein 1)
- Trpm6 (transient receptor potential cation channel, subfamily M, member 6)
- Mgat4c (MGAT4 family, member C)
- Mapre3 (microtubule-associated protein, RP/EB family, member 3)
- Irf7 (interferon regulatory factor 7)
- Igsf9 (immunoglobulin superfamily, member 9)
- Gtpbp2 (GTP binding protein 2)
- Rhoc (ras homolog family member C)
- Ceacam20 (CEA cell adhesion molecule 20)
- Slc10a2 (solute carrier family 10, member 2)
- Plekhg6 (pleckstrin homology and RhoGEF domain containing G6)
- Tns4 (tensin 4)
- Cdhr2 (cadherin-related family member 2)
- Neu1 (neuraminidase 1)
- Phgr1 (proline/histidine/glycine-rich 1)
- Sdcbp2 (syndecan binding protein (syntenin) 2)
- Emp1 (epithelial membrane protein 1)
- Apob (apolipoprotein B)
- Saa2 (serum amyloid A 2)
- Saa1 (serum amyloid A 1)
- Sgk2 (serum/glucocorticoid regulated kinase 2)
- Slc9a2 (solute carrier family 9 (sodium/hydrogen exchanger), member 2)
- Kbtbd11 (kelch repeat and BTB (POZ) domain containing 11)
- Ptprh (protein tyrosine phosphatase receptor type H)
- Mxd1 (MAX dimerization protein 1)
- Mep1a (meprin 1 alpha)
- Cdkn2b (cyclin dependent kinase inhibitor 2B)
